GO term: positive regulation of high-density lipoprotein particle clearance
Species: Bos taurus
Database: Gene Ontology annotations
Description: Any process that increases the rate, frequency or extent of high-density lipoprotein particle clearance. High-density lipoprotein particle clearance is the process in which a high-density lipoprotein particle is removed from the blood via receptor-mediated endocytosis and its constituent parts degraded.
Identifier: GO:0010983
Parent terms: is a regulation of high-density lipoprotein particle clearance; is a positive regulation of lipoprotein particle clearance
Regulates: positively regulates high-density lipoprotein particle clearance
Aspect: biological process
Evidence codes: IEA electronic annotation; ISS sequence or structural similarity

Genes annotated directly (2):
- GPLD1 (glycosylphosphatidylinositol specific phospholipase D1): involved in, ISS
- LIPG (lipase G, endothelial type): involved in, IEA
